Organism: Canis lupus familiaris
Source: Gene Ontology annotations
Aspect: cellular component
Evidence codes: IEA electronic annotation; ISS sequence or structural similarity

Genes annotated directly (2):
- STXBP2 (syntaxin binding protein 2): located in, IEA; ISS
- STXBP3 (syntaxin binding protein 3): located in, IEA

Further genes annotated to more specific terms (1):
SLC11A1

GO term: tertiary granule
A secretory granule that contains cathepsin and gelatinase and is readily exocytosed upon cell activation; found primarily in mature neutrophil cells.
Identifier: GO:0070820
Synonyms: gelatinase granule
Parent terms: is a secretory granule
Child terms with annotated genes: tertiary granule membrane (1)
